# Coxa valga

Organism: Homo sapiens
Source: DisGeNET, all sources
Class: Finding

Score 0.1 to 0.3 (68):
- ARCN1 (archain 1 coat protein complex I subunit delta)
- ATP7A (ATPase copper transporting alpha)
- ATRX (ATRX chromatin remodeler)
- BCR (BCR activator of RhoGEF and GTPase)
- BGN (biglycan)
- COL1A1 (collagen type I alpha 1 chain)
- COL1A2 (collagen type I alpha 2 chain)
- COL2A1 (collagen type II alpha 1 chain)
- COL11A1 (collagen type XI alpha 1 chain)
- CRKL (CRK like proto-oncogene, adaptor protein)
- DVL1 (dishevelled segment polarity protein 1)
- DVL3 (dishevelled segment polarity protein 3)
- ERCC6 (ERCC excision repair 6, chromatin remodeling factor)
- EXTL3 (exostosin like glycosyltransferase 3)
- EZH2 (enhancer of zeste 2 polycomb repressive complex 2 subunit)
- FLNA (filamin A)
- FUCA1 (alpha-L-fucosidase 1)
- FZD2 (frizzled class receptor 2)
- GALNS (galactosamine (N-acetyl)-6-sulfatase)
- GLB1 (galactosidase beta 1)
- GLI3 (GLI family zinc finger 3)
- GRIN2B (glutamate ionotropic receptor NMDA type subunit 2B)
- HSPG2 (heparan sulfate proteoglycan 2)
- IDUA (alpha-L-iduronidase)
- KCNJ8 (potassium inwardly rectifying channel subfamily J member 8)
- MGAT2 (alpha-1,6-mannosyl-glycoprotein 2-beta-N-acetylglucosaminyltransferase)
- NFIX (nuclear factor I X)
- ORC1 (origin recognition complex subunit 1)
- ENPP1 (ectonucleotide pyrophosphatase/phosphodiesterase 1)
- PEX6 (peroxisomal biogenesis factor 6)
- MAPK1 (mitogen-activated protein kinase 1)
- PURA (purine rich element binding protein A)
- DPF2 (double PHD fingers 2)
- RPS6KA3 (ribosomal protein S6 kinase A3)
- SHOX (SHOX homeobox)
- SMARCA4 (SWI/SNF related BAF chromatin remodeling complex subunit ATPase 4)
- SMARCB1 (SWI/SNF related BAF chromatin remodeling complex subunit B1)
- SMARCC2 (SWI/SNF related BAF chromatin remodeling complex subunit C2)
- SMARCE1 (SWI/SNF related BAF chromatin remodeling complex subunit E1)
- SOX4 (SRY-box transcription factor 4)
- SOX11 (SRY-box transcription factor 11)
- TGFB1 (transforming growth factor beta 1)
- SLC35A2 (solute carrier family 35 member A2)
- WNT5A (Wnt family member 5A)
- ARID1A (AT-rich interaction domain 1A)
- EED (embryonic ectoderm development)
- TRIP11 (thyroid hormone receptor interactor 11)
- COG1 (component of oligomeric golgi complex 1)
- EIF2AK3 (eukaryotic translation initiation factor 2 alpha kinase 3)
- ADAMTS2 (ADAM metallopeptidase with thrombospondin type 1 motif 2)
- ADAMTSL2 (ADAMTS like 2)
- RBM8A (RNA binding motif protein 8A)
- ABCC9 (ATP binding cassette subfamily C member 9)
- B4GALT7 (beta-1,4-galactosyltransferase 7)
- COG4 (component of oligomeric golgi complex 4)
- AHDC1 (AT-hook DNA binding motif containing 1)
- RAB23 (RAB23, member RAS oncogene family)
- INPP5K (inositol polyphosphate-5-phosphatase K)
- NGLY1 (N-glycanase 1)
- ARID1B (AT-rich interaction domain 1B)
- XYLT1 (xylosyltransferase 1)
- IFIH1 (interferon induced with helicase C domain 1)
- SIL1 (SIL1 nucleotide exchange factor)
- SLC2A10 (solute carrier family 2 member 10)
- SLC10A7 (solute carrier family 10 member 7)
- CANT1 (calcium activated nucleotidase 1)
- B3GALT6 (beta-1,3-galactosyltransferase 6)
- ARID2 (AT-rich interaction domain 2)

UMLS: C0239137
